VEPH1 (Homo sapiens): relations recorded in curated interaction databases

VEPH1 interacts with ACVR1 (BIND/HPRD) [PMID 15761153]; BMPR1B (BIND/HPRD) [PMID 15761153]; CFTR (IntAct) [PMID 35156780]; DLG5 (BioGRID) [PMID 33961781]; EIF1B (IntAct) [PMID 17353931]; GSTK1 (IntAct) [PMID 17353931]; SCRIB (IntAct) [PMID 29144123, 30126976]; SHANK1 (IntAct) [PMID 29144123, 30126976]; SMAD1 (BIND/HPRD) [PMID 15761153]; TGFBR1 (BIND/HPRD) [PMID 15761153]; TNFAIP3 (BioGRID) [PMID 33961781]; TOP3B (BioGRID) [PMID 33961781]; TSC22D1 (IntAct) [PMID 17353931]; TUBA4A (BioGRID) [PMID 33961781].